Organism: Homo sapiens
Source: DGIdb

Targets (10):
- ABHD12 (abhydrolase domain containing 12, lysophospholipase): inhibitor; GuideToPharmacology
- ABHD6 (abhydrolase domain containing 6, acylglycerol lipase): DTC
- CNR1 (cannabinoid receptor 1): TTD
- DAGLA (diacylglycerol lipase alpha): inhibitor; DTC, GuideToPharmacology
- DAGLB (diacylglycerol lipase beta): inhibitor; DTC, GuideToPharmacology
- FASN (fatty acid synthase): inhibitor; GuideToPharmacology, TdgClinicalTrial
- LIPF (lipase F, gastric type): inhibitor; ChEMBL, TEND
- LPL (lipoprotein lipase): TdgClinicalTrial
- PNLIP (pancreatic lipase): inhibitor; ChEMBL, DTC, GuideToPharmacology, TEND, TTD, TdgClinicalTrial
- SERPINE1 (serpin family E member 1): NCI

Compound: ORLISTAT
